Fusarium proliferatum: curated Gene Ontology annotations
Source: UniProt-GOA
Evidence codes: ISS sequence or structural similarity

protein serine kinase activity (molecular function, GO:0106310)
- HOG1 (Mitogen-activated protein kinase HOG1): enables, ISS

transaldolase activity (molecular function, GO:0004801)
- FPRO05_10296 (Transaldolase): enables, ISS

D-xylose fermentation (biological process, GO:0044577)
- FPRO05_10296: involved in, ISS

pentose-phosphate shunt, non-oxidative branch (biological process, GO:0009052)
- FPRO05_10296: involved in, ISS
